GO term: regulation of vasoconstriction
Species: Gallus gallus
Database: Gene Ontology annotations
Description: Any process that modulates the frequency, rate or extent of reductions in the diameter of blood vessels.
Identifier: GO:0019229
Parent terms: is a blood vessel diameter maintenance; is a regulation of blood circulation
Regulates: regulates vasoconstriction
Child terms with annotated genes: regulation of vascular associated smooth muscle contraction (2); negative regulation of vasoconstriction (8); positive regulation of vasoconstriction (9)
Aspect: biological process
Evidence codes: IEA electronic annotation

Genes annotated directly: involved in, IEA (8):
- A0A8V0Z6Z5
- ADRA1B (adrenoceptor alpha 1B)
- ADRA2C (adrenoceptor alpha 2C)
- AGTR1 (angiotensin II receptor type 1)
- EDN1 (endothelin 1)
- EDN2 (endothelin 2)
- EDN3 (endothelin 3)
- HTR1A (5-hydroxytryptamine receptor 1A)

Further genes annotated to more specific terms (17):
A0A8V0ZHG0, ADRA1D, AVPR1B, AVPR2C, BMPR2, DOCK4, DOCK5, FGB, FGG, HRH1, HRH2, ITGA4, ITGA9, ITGB1, OXTR, SVEP1, TBXA2R
